Organism: Danio rerio
Source: Gene Ontology annotations
Aspect: molecular function
Evidence codes: IBA biological aspect of ancestor; IEA electronic annotation; ISS sequence or structural similarity

Genes annotated directly (1):
- nsun3 (NOP2/Sun RNA methyltransferase 3): enables, ISS; IBA; IEA

GO term: tRNA (cytidine-N5)-methyltransferase activity
Catalysis of the reaction: a cytidine in tRNA + S-adenosyl-L-methionine = a 5-methylcytidine in tRNA + S-adenosyl-L-homocysteine + H+. This modification can occur on several residues, including cytidine(34), cytidine(40), cytidine(48), and cytidine(49).
Identifier: GO:0016428
Synonyms: tRNA (cytidine-5-)-methyltransferase activity; tRNA (cytosine-5-)-methyltransferase activity
Parent terms: is a tRNA (cytidine) methyltransferase activity
